GO0001940 male pronucleus
Homo sapiens, miEAA, miRWalk GO mature

microRNAs (16):
- hsa-miR-615-3p
- hsa-miR-877-3p
- hsa-miR-146a-5p
- hsa-miR-98-5p
- hsa-miR-193b-3p
- hsa-miR-342-3p
- hsa-miR-186-5p
- hsa-miR-16-5p
- hsa-let-7b-5p
- hsa-miR-197-3p
- hsa-miR-132-3p
- hsa-miR-210-3p
- hsa-miR-24-3p
- hsa-miR-212-3p
- hsa-miR-145-5p
- hsa-miR-590-3p
